lip disease
Xenopus laevis, Alliance of Genome Resources disease annotations

A mouth disease located in the lip.

Identifier: DOID:9297
Synonyms: disease of lips; lip diseases
Parent terms: is a mouth disease
Child terms with annotated genes: orofacial cleft (98); cheilitis (5); Lip Neoplasms (2); cleft lip (46); stomatitis (15)
Evidence codes: IEA electronic annotation

Associated genes (4):
- cdkn1a.L (cyclin-dependent kinase inhibitor 1A L homeolog): marker via orthology, IEA based on CDKN1A (Hsa)
- cdkn1a.S (cyclin-dependent kinase inhibitor 1A S homeolog): marker via orthology, IEA based on CDKN1A (Hsa)
- tp53.L (tumor protein p53 L homeolog): marker via orthology, IEA based on TP53 (Hsa)
- tp53.S (tumor protein p53 S homeolog): marker via orthology, IEA based on TP53 (Hsa)

Further genes annotated to more specific terms (112):
- acss2.2.L (acyl-CoA synthetase short-chain family member 2, gene 2 L homeolog)
- acss2.2.S (acyl-CoA synthetase short-chain family member 2, gene 2 S homeolog)
- acss2.L (acyl-CoA synthetase short chain family member 2, gene 1 L homeolog)
- acvr1.L (activin A receptor type 1 L homeolog)
- acvr1.S (activin A receptor type 1 S homeolog)
- alx1.L (ALX homeobox 1 L homeolog)
- alx1.S (ALX homeobox 1 S homeolog)
- amotl1.L (angiomotin like 1 L homeolog)
- amotl1.S (angiomotin like 1 S homeolog)
- axin2l.L (axin 2 like L homeolog)
- axin2l.S (axin 2 like S homeolog)
- b3glct.L (beta 3-glucosyltransferase L homeolog)
- b3glct.S (beta 3-glucosyltransferase S homeolog)
- bmp4.L (bone morphogenetic protein 4 L homeolog)
- bmp4.S (bone morphogenetic protein 4 S homeolog)
- cast.L (calpastatin L homeolog)
- cast.S (calpastatin S homeolog)
- cdh1.L (cadherin 1, type 1 L homeolog)
- cdh1.S (cadherin 1, type 1 S homeolog)
- chuk.S (component of inhibitor of nuclear factor kappa B kinase complex S homeolog)
- clu.L (clusterin L homeolog)
- col21a1.L (collagen, type XXI, alpha 1 L homeolog)
- col21a1.S (collagen, type XXI, alpha 1 S homeolog)
- col2a1.L (collagen, type II, alpha 1 L homeolog)
- col2a1.S (collagen, type II, alpha 1 S homeolog)
- ctnnd1.L (catenin delta 1 L homeolog)
- cyb5a.L (cytochrome b5 type A (microsomal) L homeolog)
- cyb5a.S (cytochrome b5 type A (microsomal) S homeolog)
- dlx4.L (distal-less homeobox 4 L homeolog)
- dlx4.S (distal-less homeobox 4 S homeolog)
- fgf1.L (fibroblast growth factor 1 L homeolog)
- fgf1.S (fibroblast growth factor 1 S homeolog)
- fgfr1.L (fibroblast growth factor receptor 1 L homeolog)
- fgfr1.S (fibroblast growth factor receptor 1 S homeolog)
- flnb.L (filamin B L homeolog)
- foxe1.L (forkhead box E1 L homeolog)
- foxe1.S (forkhead box E1 S homeolog)
- gdf6.L (growth differentiation factor 6 L homeolog)
- gdf6.S (growth differentiation factor 6 S homeolog)
- grhl3.L (grainyhead like transcription factor 3 L homeolog)
- grhl3.S (grainyhead like transcription factor 3 S homeolog)
- gstm1.S (glutathione S-transferase mu 1 S homeolog)
- gstt1.L (glutathione S-transferase theta 1 L homeolog)
- hoxa2.L (homeobox A2 L homeolog)
- hoxa2.S (homeobox A2 S homeolog)
- hspd1.L (heat shock protein family D (Hsp60) member 1 L homeolog)
- hspd1.S (heat shock protein family D (Hsp60) member 1 S homeolog)
- il10.L (interleukin 10 L homeolog)
- il10.S (interleukin 10 S homeolog)
- irf6.2.L (interferon regulatory factor 6, gene 2 L homeolog)
- irf6.2.S (interferon regulatory factor 6, gene 2 S homeolog)
- irf6.S (interferon regulatory factor 6 S homeolog)
- kdm1a.L (lysine (K)-specific demethylase 1A L homeolog)
- kdm1a.S (lysine (K)-specific demethylase 1A S homeolog)
- kif7.L (kinesin family member 7 L homeolog)
- loxhd1.L (llipoxygenase homology PLAT domains 1 L homeolog)
- loxhd1.S (lipoxygenase homology PLAT domains 1 S homeolog)
- lrrc32.2.L (leucine rich repeat containing 32, gene 2 L homeolog)
- lrrc32.L (leucine rich repeat containing 32, gene 1 L homeolog)
- lrrc32.S (leucine rich repeat containing 32, gene 1 S homeolog)
- mapre2.L (microtubule associated protein RP/EB family member 2 L homeolog)
- mapre2.S (microtubule associated protein RP/EB family member 2 S homeolog)
- meis2.L (Meis homeobox 2 L homeolog)
- meis2.S (Meis homeobox 2 S homeolog)
- mhc1-uaa.L (major histocompatibility complex, class I, UA alpha chain L homeolog)
- mid1.L (midline 1 L homeolog)
- mid1.S (midline 1 S homeolog)
- msx1.L (msh homeobox 1 L homeolog)
- msx1.S (msh homeobox 1 S homeolog)
- mthfd1.L (methylenetetrahydrofolate dehydrogenase (NADP+ dependent) 1, methenyltetrahydrofolate cyclohydrolase, formyltetrahydrofolate synthetase L homeolog)
- mthfr.L (methylenetetrahydrofolate reductase (NAD(P)H) L homeolog)
- mthfr.S (methylenetetrahydrofolate reductase (NAD(P)H) S homeolog)
- myh9.L (myosin heavy chain 9 L homeolog)
- myh9.S (myosin heavy chain 9 S homeolog)
- nectin1.L (nectin cell adhesion molecule 1 L homeolog)
- nectin1.S (nectin cell adhesion molecule 1 S homeolog)
- nedd4l.L (NEDD4 like E3 ubiquitin protein ligase L homeolog)
- nedd4l.S (NEDD4 like E3 ubiquitin protein ligase S homeolog)
- nog.L (noggin L homeolog)
- nog.S (noggin S homeolog)
- phyh.L (phytanoyl-CoA 2-hydroxylase L homeolog)
- phyh.S (phytanoyl-CoA 2-hydroxylase S homeolog)
- piezo2.L (piezo-type mechanosensitive ion channel component 2 L homeolog)
- piezo2.S (piezo-type mechanosensitive ion channel component 2 S homeolog)
- pomt1.S (protein-O-mannosyltransferase 1 S homeolog)
- ripk4.L (receptor interacting serine/threonine kinase 4 L homeolog)
- ripk4.S (receptor interacting serine/threonine kinase 4 S homeolog)
- ror2.L (receptor tyrosine kinase like orphan receptor 2 L homeolog)
- ror2.S (receptor tyrosine kinase like orphan receptor 2 S homeolog)
- sdc2.L (syndecan 2 L homeolog)
- sdc2.S (syndecan 2 S homeolog)
- slc19a1.L (solute carrier family 19 (folate transporter), member 1 L homeolog)
- specc1l.L (sperm antigen with calponin homology and coiled-coil domains 1-like L homeolog)
- specc1l.S (sperm antigen with calponin homology and coiled-coil domains 1-like S homeolog)
- stac3.L (SH3 and cysteine rich domain 3 L homeolog)
- stac3.S (SH3 and cysteine rich domain 3 S homeolog)
- sumo1.L (small ubiquitin like modifier 1 L homeolog)
- sumo1.S (small ubiquitin like modifier 1 S homeolog)
- tbx22.L (T-box 22 L homeolog)
- tbx22.S (T-box 22 S homeolog)
- tgfb1.L (transforming growth factor beta 1 L homeolog)
- tgfb1.S (transforming growth factor beta 1 S homeolog)
- tnf.L (tumor necrosis factor L homeolog)
- tnf.S (tumor necrosis factor S homeolog)
- tox3.L (TOX high mobility group box family member 3 L homeolog)
- tox3.S (TOX high mobility group box family member 3 S homeolog)
- tp63.L (tumor protein p63 L homeolog)
- tp63.S (tumor protein p63 S homeolog)
- tubb.L (tubulin beta class I L homeolog)
- tubb.S (tubulin beta class I S homeolog)
- yap1.L (Yes associated protein 1 L homeolog)
- yap1.S (Yes associated protein 1 S homeolog)
